Gene set: glutathione biosynthetic process
Species: Homo sapiens
Database: Harmonizome dataset GO Biological Process Annotations 2025
Description: The chemical reactions and pathways resulting in the formation of glutathione, the tripeptide glutamylcysteinylglycine, which acts as a coenzyme for some enzymes and as an antioxidant in the protection of sulfhydryl groups in enzymes and other proteins. (Gene Ontology, GO_0006750)
Link: http://amigo.geneontology.org/amigo/term/GO:0006750
Set type: biological process
Association: gene-biological process associations from curated gene annotations
Measurement: association by literature curation

Genes (7):
CHAC1, CHAC2, GCLC, GCLM, GGT1, HAGH, MGST2
